cellular response to differentiation-inducing factor 1
Dictyostelium discoideum, Gene Ontology annotations

Any process that results in a change in state or activity of a cell (in terms of movement, secretion, enzyme production, gene expression, etc.) as a result of a 1-(3,5-dichloro-2,6-dihydroxy-4-methoxyphenyl)hexan-1-one stimulus.

Identifier: GO:1903014
Synonyms: cellular response to 1-(3,5-dichloro-2,6-dihydroxy-4-methoxyphenyl)hexan-1-one
Parent terms: is a cellular response to ether; is a cellular response to ketone; is a response to differentiation-inducing factor 1
Aspect: biological process
Evidence codes: HDA high-throughput direct assay; IMP mutant phenotype

Genes annotated directly (3):
- dimB (hypothetical protein): involved in, HDA PMID:25518940
- gefE (Ras guanine nucleotide exchange factor): acts upstream of or within, IMP PMID:24282234
- yelA (initiation factor eIF-4 gamma middle domain-containing protein): acts upstream of or within, IMP PMID:28287245
